Organism: Homo sapiens
Source: miEAA, GO Annotations indirect mature

microRNAs (31):
hsa-miR-1-3p, hsa-miR-103a-3p, hsa-miR-107, hsa-miR-122-5p, hsa-miR-124-3p, hsa-miR-1266-5p, hsa-miR-1303, hsa-miR-155-5p, hsa-miR-24-3p, hsa-miR-30a-5p, hsa-miR-32-3p, hsa-miR-34a-5p, hsa-miR-3664-3p, hsa-miR-3944-5p, hsa-miR-422a, hsa-miR-4284, hsa-miR-4433a-3p, hsa-miR-4433b-3p, hsa-miR-4474-3p, hsa-miR-4518, hsa-miR-4693-3p, hsa-miR-4700-3p, hsa-miR-4768-3p, hsa-miR-504-3p, hsa-miR-574-5p,
hsa-miR-644a, hsa-miR-6758-5p, hsa-miR-6856-5p, hsa-miR-7151-3p, hsa-miR-877-3p, hsa-miR-93-5p

microRNA set: 5'-deoxynucleotidase activity (GO:0002953)
